Organism: Homo sapiens
Source: Enrichr library GO Cellular Component 2026
Set type: genes annotated to a Gene Ontology cellular component
Resource: http://www.geneontology.org/

Genes (154):
ABHD2, AK8, AKAP4, ATP1A1, ATP1B1, ATP1B3, ATP2B4, BBOF1, C11orf42, CABCOCO1, CATSPER1, CBY1, CCDC146, CCDC181, CCR6, CFAP107, CFAP126, CFAP141, CFAP144, CFAP161, CFAP20, CFAP206, CFAP210, CFAP221, CFAP251,
CFAP276, CFAP45, CFAP52, CFAP53, CFAP58, CFAP61, CFAP65, CFAP68, CFAP70, CFAP74, CFAP77, CFAP90, CFAP95, CIMIP2A, CIMIP2C, CIMIP4, CLXN, CST11, CT55, CUL3, CYB5D1, DCDC2C, DNAH1, DNAH10, DNAH11,
DNAH12, DNAH14, DNAH17, DNAH2, DNAH3, DNAH5, DNAH6, DNAH7, DNAH8, DNAH9, DNAI1, DNAI2, DNAJB13, DNALI1, DNHD1, DRC3, DRC4, DRC5, DRC9, DUSP21, DYDC1, DYNC2H1, DYNLL2, DYNLT4, EFCAB6,
EFHB, EFHC1, EFHC2, ENKUR, FHAD1, FLACC1, HVCN1, HYDIN, IFT27, IFT88, IQUB, IRGC, KATNIP, KCNU1, KIF9, LRRC23, LRRC46, LYZL4, LYZL6, MNS1, MORN5, MROH2B, MYCBPAP, NEK5, NME5,
NME7, NSUN7, ODAD4, ODF1, ODF2, PIERCE1, PIERCE2, QRICH2, RIBC1, RIBC2, ROPN1L, RPGR, RSPH1, RSPH10B, RSPH10B2, RSPH14, RSPH3, RSPH4A, RSPH6A, RSPH9, SAXO1, SAXO2, SAXO4, SPACA3, SPACA5,
SPACA9, SPAG8, SPATA19, SPATA3, SPEF1, SPEF2, SSX1, TACR1, TACR2, TCP11, TCP11X1, TCP11X2, TEKT1, TEKT2, TEKT3, TEKT4, TEKT5, TEKTIP1, TEKTL1, TEX55, TPPP2, TSSK3, TSSK6, TTC29, TTLL3,
TTLL8, USP26, WBP2NL, ZMYND12

Set: 9+2 Motile Cilium (GO:0097729)
